Transcription factor: DPF3 (double PHD fingers 3)
Species: Homo sapiens
Database: ChEA3 tissue library, cervix
Content: genes co-expressed with the factor in samples of this tissue

Co-expressed genes (300):
ZSCAN4 IPO8P1 NIFKP4 KLHDC1 RP5-928E24.4 USP27X KLK7 RP11-350G24.2 RPS3AP46 ADRB1 CD3G HMGB3P24 RP11-266L9.1 GAPDHP68 SLC35G5 OR2A2 ATP5MC2P4 BCLAF1P2 KRT18P36 MYO3B CBX3P9 HMGN1P16 HABP2 RP11-638L3.4 RNF5P1
DNAJB5P1 CT45A9 ZNF683 RP11-788M5.3 CT45A8 MYADML FOXJ1 RP1-203P18.1 HTATSF1P1 RPS2P45 SLC26A4 RP11-1021N1.1 CACNA1E MED15P9 RPSAP6 FKBP9P1 RP11-154D6.2 TPI1P1 GCM1 GNRHR2P1 NKX3-1 SPATA4 BTBD7P1 PDILT RP11-475E11.9
LIN52 TRIM67 IRX2 RP11-820K3.2 SIX3 MS4A4E AC091493.1 ZNF385D AC083899.1 SLC25A48 RPL7AP66 F8A2 GRIA4 MTX1LP CTD-2062F14.2 ENPP1 AFMID PIGX LLNLF-187D8.1 PPIL6 SERAC1 USF1 PAK5 RP11-483G21.3 DOK2
CELF5 ABC7-42418200C9.1 NEUROD1 CACNA1D TBR1 AC005086.2 ASPRV1 LRRC4C DCLRE1C ZNF792 RND1 RAB12 RP4-569D19.5 AC008686.1 ATP8A2 GLRA1 NOVA2 GLDN ZNF66 RP11-349N19.2 CDH7 ADAM5 ELAVL3 OPRK1 NUDT4B
NUDT4P2 GNG3 DAPL1 NOVA1 GPR35 MIR9-1HG GDF5 ZNF284 DPP6 MIGA1 GPM6B ABC13-48559800H2.1 ICA1L ZNF333 MS4A10 PSG2 UBTFL11 EMCN KCNMB4 RP11-325O24.5 AC002310.17 RHD SHROOM1 CPEB1 ITPRIPL1
ANKS4B ITGAD ANKRD13D CTD-2521M24.13 RP11-29H23.5 PPARA ARHGAP44 CDKL1 GPLD1 AC074141.3 ADAMTS18 KLK2 FBXL17 RP11-717K11.2 HMGN1P14 UNGP1 KBTBD7 FAM124A SHOX TRPM8 MEMO1 PAX5 IL1RAPL1 HNF1B CDH4
RND2 BAG4 SPMIP5 PPIAL4G STK31 POU2F3 TCEANC FAM76A SHISA2 SHANK1 SYCE1L RBM43 CALHM1 DNAH2 GNPTAB CCL26 PMF1-BGLAP PDE11A AC004386.4 ZNF286B DAW1 AMER3 RP11-362F19.2 SLC22A2 LYPD4
ZNF570 BROX ZNF483 SLC36A3 ZSWIM1 LRRC37A MOGAT3 ICAM2 FAM234B CELF4 CTD-3105H18.18 RP11-451G4.2 KCNT1 ZNF688 AC000367.1 KLHL30 ASGR1 AC013470.6 U2AF1L4 RIPPLY3 FAM110D CCNC FOXB1 LRRC19 KB-1980E6.2
C9orf78 CEBPZOS CTD-2165H16.3 SRGAP2B RP5-994D16.11 BCL10 LMO3 CNKSR2 CACNA1A RP1-34L19.1 SYCP3 CT55 SARDH TSPOAP1 ZNF280B MIXL1 CNR2 GBP1P1 SCUBE1 SLC15A1 ZC2HC1C MUC17 PRR15L AICDA FOXP2
POPDC2 RP11-288C17.1 OR8B7P MIX23 RIMKLBP1 CDC42SE1 MDGA2 RP11-24B13.2 CCNDBP1 TIPE1 SLC60A2P1 EMX2 RNF122 CNDP1 CRPPA DOK7 BTN3A2 CNGB1 CH507-9B2.1 RP11-354K4.1 FGF8 ZNF836 WBP2NL SFI1 RP11-345J4.3
KLHL34 PPM1N ODAD3 MAST3 RSRC1 BPNT1 CTC1 RBFOX3 ZNF578 RSPH10B2 TLCD2 SH3GL3 ANKS1B MSX1 RP11-628J14.1 COMP ZNF514 FAM27E3 STAG2 ELOVL6 SCRG1 CEP41 LANCL3 NEK5 FAM149A
TRIM72 RAB2B KLHL33 ZNF285 AGBL2 SAMD12 CD180 PARD6B METTL16 KLLN EIF4BP7 HEPACAM TLK1 TNNC1 MARVELD2 MMACHC ME2 CFAP157 VRK3 PCDHGB6 PCNX2 SLC41A2 SLC29A4 RP11-484L7.1 MPZL3
